# cellular macromolecule biosynthetic process (GO:0034645)

Organism: Caenorhabditis elegans
Source: WormEnrichr library Coexpression Predicted GO Biological Process 2018
Set type: genes predicted for the term from their co-expression with genes already linked to it

Genes (192):
ubh-4, cps-6, parn-1, toe-1, nsun-1, prmt-5, kars-1, rps-3, htp-3, rbd-1, asb-1, F52C12.2, tbcd-1, cri-3, mtss-1, hsp-90, gars-1, wrn-1, gtf-2H4, sdha-2, mrpl-58, prmt-1, mre-11, F46B6.6, T22D1.3,
abcf-3, R05D3.12, ZK1127.5, rpl-11.1, parg-1, qns-1, elpc-1, coq-5, mrpl-23, drr-2, lars-2, rps-16, mars-1, catp-6, mppb-1, Y48B6A.13, dro-1, ciao-1, elpc-3, nol-16, nud-1, prde-1, timm-17B.1, npp-15, rps-7,
W09C5.1, lpd-6, ruvb-2, exos-9, mtcu-1, gldi-1, rrp-1, smg-3, puf-12, F10B5.2, pars-1, hmgs-1, F56D2.2, C11D2.7, dkc-1, rrf-3, tag-151, cars-1, nsun-5, chl-1, npp-6, C16A3.6, fib-1, ego-1, mut-7,
erfa-1, sucl-2, pas-2, egl-45, eif-2beta, byn-1, K02F3.12, immt-2, lpd-7, elpc-4, dnj-15, met-2, atad-3, K05C4.5, rpl-35, tars-1, erfa-3, mrpl-39, rpl-14, gop-1, fzo-1, rpn-5, eelo-2, F52C12.6, xpa-1,
map-2, natb-1, nubp-1, Y45F10D.7, iars-2, Y53G8AR.8, him-3, psme-3, mrps-9, msh-6, ife-3, rpl-10L, daf-31, mut-14, mrps-17, fbf-2, exo-3, iars-1, fdps-1, mrps-15, lars-1, exos-3, exos-4.2, gmps-1, qars-1,
vars-1, ears-1, alkb-8, coq-8, R74.7, mlst-8, mtr-4, tufm-2, aos-1, msh-2, pas-4, ocrl-1, F45G2.9, mrps-2, dis-3, Y54E10A.11, abce-1, rpc-25, timm-23, rpl-15, Y53C12B.1, pas-7, mrpl-11, chin-1, cct-4,
acl-11, nsun-2, mtrf-1L, C17G10.1, F52C6.3, mrps-18B, rpl-22, eif-3.B, fars-3, dhod-1, such-1, nars-1, dars-1, rps-19, rplp-0, ife-1, cku-70, cox-15, ddb-1, tin-44, nduv-2, sars-2, B0024.11, K10C3.5, daf-41,
fkb-6, mrpl-47, xpb-1, ddl-3, letm-1, fars-1, aars-2, sod-2, mcat-1, umps-1, tpp-2, sart-3, nol-9, C11D2.4, metl-1, cra-1, riok-2
